Organism: Homo sapiens
Source: HGNC gene groups

Members (35):
RPSA, RPS8, RPS27A, RPS20, RPS27, RPS4X, RPS14, RPS2, RPS19, RPS9, FAU, RPS29, RPS28, RPS11, RPS21, RPS17, RPS23, RPS6, RPS5, RPS27L, RPS12, RPS7, RPS26, RPS3, RPS4Y2,
RPS18, RPS15, RPS25, RPS4Y1, RPS16, RPS24, RPS3A, RPS15A, RPS13, RPS10

Gene group: S ribosomal proteins (RPS)
Identifier: HGNC group 728
Parent terms: subgroup of Ribosomal proteins
